# Hereditary Motor and Sensory Neuropathy, Okinawa Type

Organism: Homo sapiens
Source: Rat Genome Database disease ontology annotations
Evidence codes: EXP inferred from experiment; IAGP association of genotype and phenotype

Genes annotated directly (1):
- TFG (trafficking from ER to golgi regulator): EXP from CTD; IAGP from ClinVar; IAGP from OMIM; 6 more

Identifier: DOID:9001905
Synonyms: hereditary motor and sensory neuropathy, proximal type; HMSNO; HMSNP
Parent terms: is a motor peripheral neuropathy
